# hsa-miR-4450

Organism: Homo sapiens
Source: DIANA-TarBase v9

Targets supported by HITS-CLIP (156):
GALNT14, MYCBP2, ZFYVE28, MT-ND5, SCUBE3, MICOS10-NBL1, WDR45B, MED10, XPO1, GAREM1, ANTXR2, DOCK3, RCBTB2, ELAVL1, BLTP1, HAPSTR1, STRN4, FMC1-LUC7L2, H3C1, ENSG00000260371, NCOA6, DDB1, BIRC6, ASXL3, MAML1,
SPEN, CDK19, EP400, MEF2D, ACTN4, TSPAN7, SEZ6, AUTS2, TMCC3, KCNC1, NSD1, SLITRK5, TRIM39, PDCD10, TSPYL4, PLEKHA6, ADAR, EIF4G1, ARL8A, ZC3H12C, ZNF532, LRTM2, LIN54, ANKRD50, NTM,
CCND2, SCFD1, SBNO1, SLC35E1, ENSG00000284820, PHC2, IRS1, CNOT7, LUC7L2, LRRC7, EGLN2, CTNNB1, CAMSAP2, KALRN, LRRC49, NBL1, ELAVL3, CDKL5, ADAM17, ZNF708, PLPPR1, DISP2, PTPRZ1, STMN2, HECW2,
CANX, GRAMD1B, HIPK3, ULK2, MAP1B, PAG1, SLC1A2, SYNJ1, SIPA1L2, CBL, ENSG00000250349, CSRNP3, PTPN4, MT-ND4, TLE4, SETBP1, FNDC3B, TCF4, CHD1, LCLAT1, RAB4B-EGLN2, STT3A, ACTB, FAR1, TPR,
MCCC1, TTC28, USP31, PPP1R10, RPS3, SYNPO, SHANK2, AGO2, MYO1E, MRTFB, TRIM39-RPP21, VAMP2, BCL11A, MARCKSL1, ESD, WDR26, DDX17, MLLT10, ABCB6, TTLL1, ENSG00000198211, HIVEP1, SLC2A3, KMT5B, FAM199X,
LRRC3B, CDK8, GAP43, CDH2, FUBP1, IRS2, ENSG00000141979, TMEM127, FLNA, CDH13, ATP2A2, ASXL2, ZNF318, RAP1GAP2, SYT4, KIDINS220, CEP350, PMS1, TMEM167B, NT5DC1, LRRFIP2, MYO5A, BRIX1, SBF2, CLASP1,
TMC4, DST, FLOT2, NFIA, PEA15, DDAH1
